Organism: Canis lupus familiaris
Source: Gene Ontology annotations
Aspect: biological process
Evidence codes: IEA electronic annotation

Genes annotated directly (2):
- ABCB9 (ATP binding cassette subfamily B member 9): involved in, IEA
- TAP2 (transporter 2, ATP binding cassette subfamily B member): involved in, IEA

Further genes annotated to more specific terms (32):
- EXOC3L1 (exocyst complex component 3 like 1)
- SLC15A1 (solute carrier family 15 member 1)
- PRKACA (protein kinase cAMP-activated catalytic subunit alpha)
- SLC25A40 (solute carrier family 25 member 40)
- MGST1 (microsomal glutathione S-transferase 1)
- SLC15A4 (solute carrier family 15 member 4)
- FFAR4 (free fatty acid receptor 4)
- GJA1 (gap junction protein alpha 1)
- RAB11FIP2 (RAB11 family interacting protein 2)
- HNF1A (HNF1 homeobox A)
- ABCC5 (ATP binding cassette subfamily C member 5)
- RAB1A (RAB1A, member RAS oncogene family)
- ABCB11 (ATP binding cassette subfamily B member 11)
- VIP
- SLC30A8 (solute carrier family 30 member 8)
- A0A8I3NW76
- ABCB1 (ATP binding cassette subfamily B member 1)
- A0A8I3NNM4
- ABCB10 (ATP binding cassette subfamily B member 10)
- ABCB5 (ATP binding cassette subfamily B member 5)
- PTPRN (protein tyrosine phosphatase receptor type N)
- EDN1 (endothelin 1)
- SLC15A2 (solute carrier family 15 member 2)
- MAFA (MAF bZIP transcription factor A)
- GHRH (growth hormone releasing hormone)
- ABCB8 (ATP binding cassette subfamily B member 8)
- ABCC1 (ATP binding cassette subfamily C member 1)
- HNF1B (HNF1 homeobox B)
- NHERF1 (NHERF family PDZ scaffold protein 1)
- CPLX3 (complexin 3)
- RAB3A (RAB3A, member RAS oncogene family)
- ABCB4 (ATP binding cassette subfamily B member 4)

GO term: peptide transport
The directed movement of peptides, compounds of two or more amino acids where the alpha carboxyl group of one is bound to the alpha amino group of another, into, out of or within a cell, or between cells, by means of some agent such as a transporter or pore.
Identifier: GO:0015833
Parent terms: is a transport
Child terms with annotated genes: peptide secretion (17); oligopeptide transport (17); peptide antigen transport (1)
